# Autophagy - other

Organism: Mus musculus
Source: miEAA, KEGG mature

microRNAs (41):
- mmu-miR-34a-5p
- mmu-miR-329-3p
- mmu-miR-149-5p
- mmu-miR-466o-3p
- mmu-miR-99b-5p
- mmu-miR-666-3p
- mmu-miR-223-3p
- mmu-miR-17-5p
- mmu-miR-672-3p
- mmu-miR-466i-3p
- mmu-miR-466q
- mmu-miR-15a-5p
- mmu-miR-216c-5p
- mmu-miR-7078-3p
- mmu-miR-3105-5p
- mmu-miR-324-3p
- mmu-miR-26a-5p
- mmu-miR-7013-3p
- mmu-miR-142a-5p
- mmu-miR-466f-3p
- mmu-miR-20a-5p
- mmu-miR-342-3p
- mmu-miR-6951-3p
- mmu-miR-30e-5p
- mmu-miR-188-5p
- mmu-miR-370-3p
- mmu-miR-3059-5p
- mmu-miR-7116-3p
- mmu-miR-377-3p
- mmu-miR-467f
- mmu-miR-669c-3p
- mmu-miR-301b-3p
- mmu-miR-362-3p
- mmu-miR-425-5p
- mmu-miR-125a-5p
- mmu-miR-9-5p
- mmu-miR-541-5p
- mmu-miR-214-3p
- mmu-miR-129-5p
- mmu-miR-335-3p
- mmu-miR-466m-3p
